# positive regulation of keratinocyte proliferation

Organism: Homo sapiens
Source: Gene Ontology annotations
Aspect: biological process
Evidence codes: IDA direct assay; IEA electronic annotation; IMP mutant phenotype; ISS sequence or structural similarity; TAS traceable author statement

Any process that increases the rate, frequency or extent of keratinocyte proliferation. Keratinocyte proliferation is the multiplication or reproduction of keratinocytes, resulting in the expansion of a cell population.

Genes annotated directly (16):
- FGF7 (fibroblast growth factor 7): involved in, IDA PMID:17449030
- REG3G (regenerating family member 3 gamma): involved in, ISS
- STXBP4 (syntaxin binding protein 4): involved in, IMP PMID:19451233
- AREG (amphiregulin): involved in, TAS PMID:2466334
- FGF10 (fibroblast growth factor 10): involved in, IDA PMID:17449030
- YAP1 (Yes1 associated transcriptional regulator): involved in, ISS; IEA
- HAS2 (hyaluronan synthase 2): involved in, IEA
- EXTL3 (exostosin like glycosyltransferase 3): involved in, IDA PMID:22727489; IEA
- MIR21 (microRNA 21): involved in, IDA PMID:21328460
- LRG1 (leucine rich alpha-2-glycoprotein 1): acts upstream of, IMP (occurs in skin epidermis) PMID:32887674
- NOTCH2 (notch receptor 2): involved in, IDA PMID:18469519
- REG3A (regenerating family member 3 alpha): involved in, IDA (part of response to wounding) PMID:22727489; ISS
- MDK (midkine): involved in, IDA PMID:18469519
- TINCR (TINCR ubiquitin domain containing): involved in, IMP PMID:34351912
- TGM1 (transglutaminase 1): involved in, IMP PMID:26220141
- CDH3 (cadherin 3): involved in, IMP (occurs in hair follicle) PMID:22696062

Identifier: GO:0010838
Parent terms: is a regulation of keratinocyte proliferation; is a positive regulation of epithelial cell proliferation
Regulates: positively regulates keratinocyte proliferation
